CSF2 (Homo sapiens): relations recorded in curated interaction databases

CSF2 interacts with A2M (IntAct) [PMID 32814053]; ATF2 (BIND) [PMID 15546613]; B4GALT5 (BioGRID) [PMID 33961781]; CDC6 (BIND) [PMID 16109380]; CSF2RA (IntAct/DIP/BioGRID/HPRD) [PMID 2555171, 7957082, 10572088, 18692472, 27396825]; CSF2RB (IntAct/DIP/HPRD) [PMID 1702217, 7957082, 8278375, 18692472, 27396825]; CSF3R (DIP) [PMID 11468284]; CSNK2A1 (BIND) [PMID 15893730]; CSNK2B (BIND) [PMID 15893730]; CTDP1 (BIND) [PMID 15893730]; DNM2 (IntAct) [PMID 32814053]; DR1 (BIND) [PMID 15893730]; DRAP1 (BIND) [PMID 15893730]; E2F1 (BIND) [PMID 15706352]; E2F2 (BIND) [PMID 15706352]; E2F3 (BIND) [PMID 15706352]; E2F4 (BIND) [PMID 11799067, 15525513, 15706352, 15782160]; EBF1 (IntAct) [PMID 33179750]; EBF3 (IntAct) [PMID 33179750]; ERCC3 (BIND) [PMID 15893730]; ERF (IntAct) [PMID 33179750]; FOXM1 (BIND) [PMID 15654331]; GTF2F1 (BIND) [PMID 15893730]; HHEX (IntAct) [PMID 33179750]; HNRNPA0 (BioGRID) [PMID 12565831].
CSF2 interacts with HNRNPA1 (BioGRID) [PMID 12565831]; HNRNPA2B1 (BioGRID) [PMID 12565831]; HNRNPC (BIND) [PMID 16273101]; HNRNPD (BIND) [PMID 16273101]; HSPB3 (BIND) [PMID 16273101]; HTT (IntAct) [PMID 32814053]; IL3RA (HPRD) [PMID 7957082]; ILF2 (BioGRID) [PMID 12565831]; ILF3 (BioGRID) [PMID 12565831]; JUN (BIND) [PMID 15546613]; KDM5A (BIND) [PMID 15949438]; KITLG (HPRD) [PMID 12421569]; KLF3 (IntAct) [PMID 33179750]; MAZ (IntAct) [PMID 33179750]; MCM5 (BIND) [PMID 16109380]; MED23 (BIND) [PMID 15893730]; MEOX2 (IntAct/BioGRID) [PMID 25416956, 25910212]; MYC (BIND) [PMID 15944709]; NR1I2 (IntAct) [PMID 33179750]; NR2F2 (IntAct) [PMID 33179750]; ORC1 (BIND) [PMID 16109380]; ORC2 (BIND) [PMID 16109380]; ORC4 (BIND) [PMID 16109380]; PABPC1 (BioGRID) [PMID 12565831]; PIN1 (BIND) [PMID 16273101].
CSF2 interacts with PLAGL1 (IntAct) [PMID 33179750]; PLAGL2 (IntAct) [PMID 33179750]; POLR2A (BIND) [PMID 15899964]; POLR2D (BIND) [PMID 15893730]; PRG2 (HPRD) [PMID 7727786]; RB1 (BIND) [PMID 15949438]; RBL2 (BIND) [PMID 15525513, 15949438]; RHOBTB1 (BIND) [PMID 15949438]; S100P (BioGRID) [PMID 36233301]; SDC2 (BioGRID/HPRD) [PMID 10734053]; SOX14 (IntAct) [PMID 33179750]; STAT5A (BIND) [PMID 15735688]; SUB1 (BIND) [PMID 15893730]; SYNCRIP (BioGRID) [PMID 12565831]; TAF1 (BIND) [PMID 15899964]; TBP (BIND) [PMID 15893730]; TFAP2A (IntAct) [PMID 33179750]; TFAP2B (IntAct) [PMID 33179750]; TFAP2E (IntAct) [PMID 33179750]; WT1 (IntAct) [PMID 33179750]; ZIC1 (IntAct) [PMID 33179750]; ZIC3 (IntAct) [PMID 33179750].
CSF2 is in a complex with CSF2RA (IntAct/CORUM) [PMID 9516124, 12393492, 14681455, 15561601, 18692472, 23046136 and 1 more]; CSF2RB (IntAct/CORUM) [PMID 9516124, 12393492, 14681455, 15561601, 18692472, 23046136 and 1 more]; JAK2 (IntAct) [PMID 9516124, 14681455, 15561601, 18692472, 23046136, 27396825].